RNA stem-loop binding
Schizosaccharomyces pombe, Gene Ontology annotations

Binding to a stem-loop in an RNA molecule. An RNA stem-loop is a secondary RNA structure consisting of a double-stranded RNA (dsRNA) stem and a terminal loop.

Identifier: GO:0035613
Synonyms: RNA hairpin binding; RNA hairpin loop binding
Parent terms: is a RNA binding
Aspect: molecular function
Evidence codes: EXP inferred from experiment; IDA direct assay

Genes annotated directly (2):
- pac1 (double-strand-specific ribonuclease Pac1): enables, IDA PMID:8710510
- lsm1 (mRNA-decapping complex subunit Lsm1): enables, EXP PMID:32518066
